microRNA set: multi-ciliated epithelial cell differentiation (GO:1903251)
Species: Homo sapiens
Database: miEAA, GO Annotations indirect mature

microRNAs (37):
hsa-miR-1178-5p hsa-miR-124-3p hsa-miR-1249-5p hsa-miR-1252-5p hsa-miR-1275 hsa-miR-192-5p hsa-miR-197-3p hsa-miR-215-5p hsa-miR-23b-3p hsa-miR-377-5p hsa-miR-4446-5p hsa-miR-4447 hsa-miR-4472 hsa-miR-4525 hsa-miR-4651 hsa-miR-4665-5p hsa-miR-4719 hsa-miR-4723-5p hsa-miR-4795-5p hsa-miR-5010-5p hsa-miR-5698 hsa-miR-608 hsa-miR-615-3p hsa-miR-625-5p hsa-miR-6515-5p
hsa-miR-6732-5p hsa-miR-6752-5p hsa-miR-6756-5p hsa-miR-6766-5p hsa-miR-6797-5p hsa-miR-6798-5p hsa-miR-6842-5p hsa-miR-6870-5p hsa-miR-7110-5p hsa-miR-7111-5p hsa-miR-92a-2-5p hsa-miR-98-5p
